Oryza nivara: curated Gene Ontology annotations
Source: UniProt-GOA
Evidence codes: IC inferred by curator

plastid (cellular component, GO:0009536)
- infA (Translation initiation factor IF-1, chloroplastic): located in, IC PMID:12520024
- rps3 (Small ribosomal subunit protein uS3c): located in, IC PMID:12520024
- rps4 (Small ribosomal subunit protein uS4c): located in, IC PMID:12520024
- ycf76-A (Uncharacterized protein ycf76): located in, IC PMID:12520024
- matK (Maturase K): located in, IC PMID:12520024
- rps18 (Small ribosomal subunit protein bS18c): located in, IC PMID:12520024
- rpl14 (Large ribosomal subunit protein uL14c): located in, IC PMID:12520024
- petL (Cytochrome b6-f complex subunit 6): located in, IC PMID:12520024
- psbN (Protein PsbN): located in, IC PMID:12520024
- atpB (ATP synthase subunit beta, chloroplastic): located in, IC PMID:12520024
- ndhK (NAD(P)H-quinone oxidoreductase subunit K, chloroplastic): located in, IC PMID:12520024
- psbM (Photosystem II reaction center protein M): located in, IC PMID:12520024
- psbI (Photosystem II reaction center protein I): located in, IC PMID:12520024
- petN (Cytochrome b6-f complex subunit 8): located in, IC PMID:12520024
- ycf70 (Uncharacterized protein ycf70): located in, IC PMID:12520024
- ndhA (NAD(P)H-quinone oxidoreductase subunit 1, chloroplastic): located in, IC PMID:12520024
- psaA (Photosystem I P700 chlorophyll a apoprotein A1): located in, IC PMID:12520024
- ndhH (NAD(P)H-quinone oxidoreductase subunit H, chloroplastic): located in, IC PMID:12520024
- rpl36 (Large ribosomal subunit protein bL36c): located in, IC PMID:12520024
- rps14 (Small ribosomal subunit protein uS14c): located in, IC PMID:12520024
- psaI (Photosystem I reaction center subunit VIII): located in, IC PMID:12520024
- rps16 (Small ribosomal subunit protein bS16c): located in, IC PMID:12520024
- ccsA (Cytochrome c biogenesis protein CcsA): located in, IC PMID:12520024
- psbA (Photosystem II protein D1): located in, IC PMID:12520024
- psbD (Photosystem II D2 protein): located in, IC PMID:12520024
- psbF (Cytochrome b559 subunit beta): located in, IC PMID:12520024
- clpP (ATP-dependent Clp protease proteolytic subunit): located in, IC PMID:12520024
- psbT (Photosystem II reaction center protein T): located in, IC PMID:12520024
- ndhC (NAD(P)H-quinone oxidoreductase subunit 3, chloroplastic): located in, IC PMID:12520024
- atpI (ATP synthase subunit a, chloroplastic): located in, IC PMID:12520024
- rpoA (DNA-directed RNA polymerase subunit alpha): located in, IC PMID:12520024
- psbZ (Photosystem II reaction center protein Z): located in, IC PMID:12520024
- psbJ (Photosystem II reaction center protein J): located in, IC PMID:12520024
- psaC (Photosystem I iron-sulfur center): located in, IC PMID:12520024
- psaB (Photosystem I P700 chlorophyll a apoprotein A2): located in, IC PMID:12520024
- petD (Cytochrome b6-f complex subunit 4): located in, IC PMID:12520024
- atpA (ATP synthase subunit alpha, chloroplastic): located in, IC PMID:12520024
- atpH (ATP synthase subunit c, chloroplastic): located in, IC PMID:12520024
- ycf3 (Photosystem I assembly protein Ycf3): located in, IC PMID:12520024
- rpl22 (Large ribosomal subunit protein uL22c): located in, IC PMID:12520024
- ycf73-A (Uncharacterized protein ycf73): located in, IC PMID:12520024
- petB (Cytochrome b6): located in, IC PMID:12520024
- rpl33 (Large ribosomal subunit protein bL33c): located in, IC PMID:12520024
- petG (Cytochrome b6-f complex subunit 5): located in, IC PMID:12520024
- ndhD (NAD(P)H-quinone oxidoreductase chain 4, chloroplastic): located in, IC PMID:12520024
- ndhI (NAD(P)H-quinone oxidoreductase subunit I, chloroplastic): located in, IC PMID:12520024
- rpoC1 (DNA-directed RNA polymerase subunit beta'): located in, IC PMID:12520024
- rps11 (Small ribosomal subunit protein uS11c): located in, IC PMID:12520024
- psbH (Photosystem II reaction center protein H): located in, IC PMID:12520024
- ndhF (NAD(P)H-quinone oxidoreductase subunit 5, chloroplastic): located in, IC PMID:12520024
- ycf4 (Photosystem I assembly protein Ycf4): located in, IC PMID:12520024
- atpE (ATP synthase epsilon chain, chloroplastic): located in, IC PMID:12520024
- rps7-A (Small ribosomal subunit protein uS7cz/uS7cy): located in, IC PMID:12520024
- cemA (Potassium/proton antiporter CemA): located in, IC PMID:12520024
- ndhG (NAD(P)H-quinone oxidoreductase subunit 6, chloroplastic): located in, IC PMID:12520024
- ycf68-1 (Uncharacterized protein ycf68): located in, IC PMID:12520024
- rps8 (Small ribosomal subunit protein uS8c): located in, IC PMID:12520024
- rps12 (Small ribosomal subunit protein uS12c): located in, IC PMID:12520024
- rpoB (DNA-directed RNA polymerase subunit beta): located in, IC PMID:12520024
- rpl32 (Large ribosomal subunit protein bL32c): located in, IC PMID:12520024
- ndhJ (NAD(P)H-quinone oxidoreductase subunit J, chloroplastic): located in, IC PMID:12520024
- rbcL (Ribulose bisphosphate carboxylase large chain): located in, IC PMID:12520024
- rps2 (Small ribosomal subunit protein uS2c): located in, IC PMID:12520024
- psaJ (Photosystem I reaction center subunit IX): located in, IC PMID:12520024
- rps15-A (Small ribosomal subunit protein uS15c): located in, IC PMID:12520024
- rpl16 (Large ribosomal subunit protein uL16c): located in, IC PMID:12520024
- petA (Cytochrome f): located in, IC PMID:12520024
- psbL (Photosystem II reaction center protein L): located in, IC PMID:12520024
- atpF (ATP synthase subunit b, chloroplastic): located in, IC PMID:12520024
- psbK (Photosystem II reaction center protein K): located in, IC PMID:12520024
- ycf72-1 (Uncharacterized protein ycf72): located in, IC PMID:12520024
- rpl20 (Large ribosomal subunit protein bL20c): located in, IC PMID:12520024
- psbE (Cytochrome b559 subunit alpha): located in, IC PMID:12520024
- rpl23-A (Large ribosomal subunit protein uL23cz/uL23cy): located in, IC PMID:12520024
- psbC (Photosystem II CP43 reaction center protein): located in, IC PMID:12520024
- rpoC2 (DNA-directed RNA polymerase subunit beta''): located in, IC PMID:12520024
- rps19-A (Small ribosomal subunit protein uS19c): located in, IC PMID:12520024
- ndhE (NAD(P)H-quinone oxidoreductase subunit 4L, chloroplastic): located in, IC PMID:12520024
- psbB (Photosystem II CP47 reaction center protein): located in, IC PMID:12520024
- rpl2-A (Large ribosomal subunit protein uL2cz/uL2cy): located in, IC PMID:12520024
